Organism: Homo sapiens
Source: miEAA, TAM Function precursor

microRNAs (22):
hsa-mir-1-2, hsa-mir-133b, hsa-mir-98, hsa-mir-30a, hsa-mir-494, hsa-mir-138-1, hsa-mir-1-1, hsa-mir-133a-1, hsa-mir-206, hsa-mir-136, hsa-mir-26a-1, hsa-mir-146a, hsa-mir-133a-2, hsa-mir-26a-2, hsa-mir-542, hsa-mir-424, hsa-mir-30e, hsa-mir-30b, hsa-mir-30d, hsa-mir-138-2, hsa-mir-26b, hsa-mir-20a

microRNA set: Skeletal Muscle Cell Differentiation
